GO term: keratinocyte migration
Species: Gallus gallus
Database: Gene Ontology annotations
Description: The directed movement of a keratinocyte, epidermal cells which synthesize keratin, from one site to another.
Identifier: GO:0051546
Parent terms: is a epithelial cell migration
Aspect: biological process
Evidence codes: IEA electronic annotation

Genes annotated directly (1):
- FERMT1 (fermitin family member 1): involved in, IEA
